# PMC1594921__F6

Organism: Homo sapiens
Source: Harmonizome dataset PFOCR Pathway Figure Associations 2023
Set type: pathway

Immunological regulatory IL-10 and MAP kinase pathways (Pathway Figure Optical Character Recognition, )

Genes (27):
- ADA (adenosine deaminase)
- ATF2 (activating transcription factor 2)
- CASP9 (caspase 9)
- CAT (catalase)
- CD4 (CD4 molecule)
- CRK (CRK proto-oncogene, adaptor protein)
- EPOR (erythropoietin receptor)
- EREG (epiregulin)
- ETS2 (ETS proto-oncogene 2, transcription factor)
- FGF1 (fibroblast growth factor 1)
- FOS (Fos proto-oncogene, AP-1 transcription factor subunit)
- IL16 (interleukin 16)
- JUN (Jun proto-oncogene, AP-1 transcription factor subunit)
- JUND (JunD proto-oncogene, AP-1 transcription factor subunit)
- MAP2K4 (mitogen-activated protein kinase kinase 4)
- MAPK1 (mitogen-activated protein kinase 1)
- MAPK14 (mitogen-activated protein kinase 14)
- MOS (MOS proto-oncogene, serine/threonine kinase)
- NOS1 (nitric oxide synthase 1)
- PSME3 (proteasome activator subunit 3)
- PTEN (phosphatase and tensin homolog)
- PTGS2 (prostaglandin-endoperoxide synthase 2)
- RB1 (RB transcriptional corepressor 1)
- RIPK2 (receptor interacting serine/threonine kinase 2)
- SOCS3 (suppressor of cytokine signaling 3)
- SP3 (Sp3 transcription factor)
- TRAF6 (TNF receptor associated factor 6)

Study: PMC1594921
Link: https://pfocr.wikipathways.org/figures/PMC1594921__F6.html
